GO term: hair follicle morphogenesis
Species: Homo sapiens
Database: Gene Ontology annotations
Description: The process in which the anatomical structures of the hair follicle are generated and organized.
Identifier: GO:0031069
Parent terms: is a anatomical structure morphogenesis; is a hair cycle process; part of hair follicle development; part of epidermis morphogenesis
Aspect: biological process
Evidence codes: IBA biological aspect of ancestor; IEA electronic annotation; IMP mutant phenotype; ISS sequence or structural similarity; TAS traceable author statement

Genes annotated directly (13):
- WNT10A (Wnt family member 10A): involved in, IMP PMID:20163410
- DSC1 (desmocollin 1): involved in, ISS; IEA
- KRT27 (keratin 27): involved in, IBA
- ATP7A (ATPase copper transporting alpha): involved in, ISS
- KRT71 (keratin 71): involved in, IMP PMID:22592156; IEA
- KRT25 (keratin 25): involved in, IBA
- TGM3 (transglutaminase 3): involved in, TAS PMID:15193648
- GLI2 (GLI family zinc finger 2): involved in, IMP PMID:15994174
- FGFR2 (fibroblast growth factor receptor 2): involved in, ISS
- FOXE1 (forkhead box E1): involved in, ISS
- KRT28 (keratin 28): involved in, IBA
- TGFB2 (transforming growth factor beta 2): involved in, ISS; IEA
- KRT17 (keratin 17): involved in, ISS; IEA

Genes annotated directly: involved in, IEA (4):
- BCL2 (BCL2 apoptosis regulator)
- DLX3 (distal-less homeobox 3)
- PLA2G10 (phospholipase A2 group X)
- RHBDF2 (rhomboid 5 homolog 2)
